Organism: Homo sapiens
Source: HGNC gene groups

Members (23):
RGS7 GPR155 DEPDC5 RAPGEF4 RAPGEF5 DVL2 PREX2 PLEK2 DEPDC1 PLEK DVL3 FMN2 DEPDC7 RGS6 RGS11 RGS9 PREX1 PIKFYVE DEPTOR DEPDC4 DEPDC1B DVL1 RAPGEF3

Gene group: DEP domain containing
References: PMID:15573383.
Identifier: HGNC group 2329
